GO term: T-tubule
Species: Rattus norvegicus
Database: Gene Ontology annotations
Description: Invagination of the plasma membrane of a muscle cell that extends inward from the cell surface around each myofibril. The ends of T-tubules make contact with the sarcoplasmic reticulum membrane.
Identifier: GO:0030315
Synonyms: transverse tubule
Parent terms: is a cellular anatomical structure; part of sarcolemma
Child terms with annotated genes: L-type voltage-gated calcium channel complex (11)
Aspect: cellular component
Evidence codes: IBA biological aspect of ancestor; IDA direct assay; IEA electronic annotation; ISO sequence orthology; ISS sequence or structural similarity; TAS traceable author statement

Genes annotated directly (49):
- Abcc9 (ATP binding cassette subfamily C member 9): located in, IDA PMID:15647111
- Adra1a (adrenoceptor alpha 1A): located in, IDA PMID:18467629
- Adra1b (adrenoceptor alpha 1B): located in, IDA PMID:18467629
- Akap6 (A-kinase anchoring protein 6): located in, IDA (part of regular ventricular cardiac myocyte) PMID:9679148
- Akap7 (A-kinase anchoring protein 7): located in, IDA PMID:14569017
- Ank3 (ankyrin 3): located in, IDA (part of cardiac muscle cell) PMID:15579534; IEA
- Aqp4 (aquaporin 4): located in, IDA PMID:20849844
- Atp1a1 (ATPase Na+/K+ transporting subunit alpha 1): located in, IDA (part of cardiac muscle cell) PMID:17442282; ISO
- Atp1a2 (ATPase Na+/K+ transporting subunit alpha 2): located in, IDA (part of cardiac muscle cell) PMID:17442282; IDA PMID:17442282; IEA; ISO
- Bin1 (bridging integrator 1): located in, IDA PMID:9182667; IEA; ISO
- Cacna1c (calcium voltage-gated channel subunit alpha1 C): located in, TAS (part of regular ventricular cardiac myocyte) PMID:11053140; IDA PMID:14569017; IEA; ISO
- Cacna1s (calcium voltage-gated channel subunit alpha1 S): located in, ISS; IEA; ISO
- Cacng1 (calcium voltage-gated channel auxiliary subunit gamma 1): located in, ISS
- Capn3 (calpain 3): located in, IDA PMID:19144634
- Casq1 (calsequestrin 1): located in, IDA PMID:11010809
- Cav3 (caveolin 3): located in, IDA PMID:16501018; IDA PMID:9925767; IEA; ISO
- Cdh2 (cadherin 2): located in, IDA (part of cardiac muscle cell) PMID:15579534
- Clcn1 (chloride voltage-gated channel 1): located in, IEA
- Cltc (clathrin heavy chain): located in, IDA PMID:7536412
- Dlg1 (discs large MAGUK scaffold protein 1): located in, IDA PMID:11181181
- Ednra (endothelin receptor type A): located in, IDA PMID:12972433
- Esr1 (estrogen receptor 1): located in, IDA PMID:16876190
- Ezr (ezrin): located in, IDA PMID:19028724; IEA
- Fxyd1 (FXYD domain-containing ion transport regulator 1): located in, IDA PMID:23532852; IEA
- Got2 (glutamic-oxaloacetic transaminase 2): located in, IDA PMID:23743348
- Igf1r (insulin-like growth factor 1 receptor): located in, IDA PMID:23118311; IEA; ISO
- Kcnd2 (potassium voltage-gated channel subfamily D member 2): located in, IDA PMID:10860776
- Kcnj11 (potassium inwardly-rectifying channel, subfamily J, member 11): located in, IDA PMID:15647111; IEA; ISO
- Kcnj12 (potassium inwardly-rectifying channel, subfamily J, member 12): located in, IDA PMID:11181181; IDA PMID:21209095; IEA
- Kcnj2 (potassium inwardly-rectifying channel, subfamily J, member 2): located in, IDA PMID:21209095; IDA PMID:23640888; IEA
- Kcnj3 (potassium inwardly-rectifying channel, subfamily J, member 3): located in, IDA PMID:11561006
- Kcnj5 (potassium inwardly-rectifying channel, subfamily J, member 5): located in, IDA PMID:11561006
- Msn (moesin): located in, IDA PMID:19028724; IEA
- Oprk1 (opioid receptor, kappa 1): located in, IDA PMID:26365878
- Oprm1 (opioid receptor, mu 1): located in, IDA PMID:26686371
- Prkar2a (protein kinase cAMP-dependent type II regulatory subunit alpha): located in, IDA PMID:14569017
- Prkce (protein kinase C, epsilon): located in, IDA PMID:19525381
- Rdx (radixin): located in, IDA PMID:19028724; IEA
- Rtn2 (reticulon 2): located in, IEA; ISO | part of, ISS
- Scn2b (sodium voltage-gated channel beta subunit 2): is active in, IEA; ISO | located in, ISO
- Scn5a (sodium voltage-gated channel alpha subunit 5): located in, IDA (part of cardiac muscle cell) PMID:15579534; IDA PMID:15579534; IEA; ISO
- Slc2a4 (solute carrier family 2 member 4): located in, IDA PMID:20868366
- Slc30a1 (solute carrier family 30 member 1): located in, IDA PMID:16741752
- Slc8a1 (solute carrier family 8 member A1): is active in, IBA | located in, TAS (part of regular ventricular cardiac myocyte) PMID:11053140; IDA PMID:11121386; IDA (part of regular ventricular cardiac myocyte) PMID:1514597; ISO
- Slc9a1 (solute carrier family 9 member A1): located in, IDA PMID:20868366
- Sri (sorcin): located in, IDA PMID:16931553
- Stac3 (SH3 and cysteine rich domain 3): located in, IEA
- Tgfb3 (transforming growth factor, beta 3): located in, IDA PMID:9281452
- Vdr (vitamin D receptor): located in, IDA PMID:20015453

Genes annotated directly: located in, IEA; ISO (6):
- Ank2 (ankyrin 2)
- Atp1b1 (ATPase Na+/K+ transporting subunit beta 1)
- Atp2b4 (ATPase plasma membrane Ca2+ transporting 4)
- Dysf (dysferlin)
- Stac (SH3 and cysteine rich domain)
- Stbd1 (starch binding domain 1)

Genes annotated directly: located in, ISO (13):
- Scn1b (sodium voltage-gated channel beta subunit 1)
- Cacnb1 (calcium voltage-gated channel auxiliary subunit beta 1)
- Ppp3cb (protein phosphatase 3 catalytic subunit beta)
- Cacna2d1 (calcium voltage-gated channel auxiliary subunit alpha2delta 1)
- Scn2a (sodium voltage-gated channel alpha subunit 2)
- Rrad (RRAD, Ras related glycolysis inhibitor and calcium channel regulator)
- Camk2d (calcium/calmodulin-dependent protein kinase II delta)
- Ryr1 (ryanodine receptor 1)
- Nos1ap (nitric oxide synthase 1 adaptor protein)
- Kcnn2 (potassium calcium-activated channel subfamily N member 2)
- Scn1a (sodium voltage-gated channel alpha subunit 1)
- Rem1 (RRAD and GEM like GTPase 1)
- Nos1 (nitric oxide synthase 1)

Further genes annotated to more specific terms (7):
Cacna1d, Cacnb2, Cacnb3, Cacng4, Cacng6, Cacng7, Cacng8
